response to nitrosative stress
Mus musculus, Gene Ontology annotations

Any process that results in a change in state or activity of a cell or an organism (in terms of movement, secretion, enzyme production, gene expression, etc.) as a result of a nitrosative stress stimulus. Nitrosative stress is a state often resulting from exposure to high levels of nitric oxide (NO) or the highly reactive oxidant peroxynitrite, which is produced following interaction of NO with superoxide anions.

Identifier: GO:0051409
Parent terms: is a response to stress
Child terms with annotated genes: cellular response to nitrosative stress (4)
Aspect: biological process
Evidence codes: IEA electronic annotation; IMP mutant phenotype; ISO sequence orthology

Genes annotated directly (4):
- Adh5 (alcohol dehydrogenase 5 (class III), chi polypeptide): acts upstream of or within, IMP PMID:14980227
- Dusp6 (dual specificity phosphatase 6): involved in, IEA
- Gclc (glutamate-cysteine ligase, catalytic subunit): involved in, ISO; IEA
- Gclm (glutamate-cysteine ligase, modifier subunit): involved in, ISO; IEA

Further genes annotated to more specific terms (4):
- Atg5 (autophagy related 5)
- Atm (ataxia telangiectasia mutated)
- Ddit3 (DNA-damage inducible transcript 3)
- Stox1 (storkhead box 1)
